GO term: acetolactate synthase complex
Species: Bos taurus
Database: Gene Ontology annotations
Description: A dimeric (a large and a small chain) or tetrameric (two large and two small chains) enzyme complex. Catalyzes the formation of acetolactate from pyruvate.
Identifier: GO:0005948
Synonyms: acetohydroxyacid synthase complex
Parent terms: is a transferase complex; part of cytoplasm
Aspect: cellular component
Evidence codes: IBA biological aspect of ancestor

Genes annotated directly (1):
- HACL2 (2-hydroxyacyl-CoA lyase 2): part of, IBA
